# PMC4278306 F2

Organism: Homo sapiens
Source: Enrichr library PFOCR Pathways 2023
Set type: genes read from a pathway figure of a published paper
Resource: https://pfocr.wikipathways.org/

Genes (10):
GLI1, GLI2, GLI3, HES1, SHH, SOX1, SOX17, SOX2, SOX4, TEAD2

Study: PMC4278306
